Transcription factor: ETS1 (ETS proto-oncogene 1, transcription factor)
Organism: Homo sapiens
Source: TFLink, small-scale evidence (part 1 of 2)

Targets (214):
- ABCB1: chromatin immunoprecipitation assay, inferred by curator [GTRD, TRED, TRRUST]; PMID 20392592, 17202159, 29087512, 27924024
- ABCB4: chromatin immunoprecipitation assay, inferred by curator [GTRD, TRED]; PMID 27924024, 17202159
- ABCC1: chromatin immunoprecipitation assay, inferred by curator [GTRD, HTRI, ORegAnno, PAZAR, TRED]; PMID 26578589, 20019798, 18971253, 27924024, 17202159, 22900683
- ANGPT2: chromatin immunoprecipitation assay, electrophoretic mobility shift assay, inferred by curator [GTRD, HTRI, ReMap, TRED, TRRUST]; PMID 29126285, 29087512, 27924024, 17202159, 15003510, 22900683
- ANPEP (alanyl aminopeptidase, membrane): chromatin immunoprecipitation assay, inferred by curator [GTRD, TRED, TRRD_via_DoRothEA, TRRUST]; PMID 11752324, 14507917, 27924024, 17202159, 29087512
- ATP2A3: chromatin immunoprecipitation assay, inferred by curator [GTRD, HTRI, ORegAnno, PAZAR, ReMap, TRED]; PMID 29126285, 26578589, 20019798, 18971253, 27924024, 17202159 and 1 more
- ATP5F1B: chromatin immunoprecipitation assay, inferred by curator [GTRD, HTRI, ORegAnno, PAZAR, ReMap, TRED]; PMID 29126285, 26578589, 20019798, 18971253, 27924024, 17202159 and 1 more
- ATXN2: chromatin immunoprecipitation assay, inferred by curator [GTRD, HTRI, ORegAnno, PAZAR, ReMap, TRRUST]; PMID 29126285, 22914732, 26578589, 20019798, 18971253, 27924024 and 2 more
- AXL: chromatin immunoprecipitation assay, inferred by curator [GTRD, ReMap, TRED]; PMID 29126285, 27924024, 17202159
- B3GAT3: chromatin immunoprecipitation assay, inferred by curator [GTRD, HTRI, ORegAnno, PAZAR, ReMap, TRED]; PMID 29126285, 26578589, 20019798, 18971253, 27924024, 17202159 and 1 more
- BAX: chromatin immunoprecipitation assay, inferred by curator [GTRD, HTRI, ORegAnno, PAZAR, ReMap, TRRUST]; PMID 29126285, 17213822, 26578589, 20019798, 18971253, 27924024 and 2 more
- BCL2: chromatin immunoprecipitation assay, inferred by curator [GTRD, HTRI, ORegAnno, PAZAR, ReMap, TRED]; PMID 29126285, 26578589, 20019798, 18971253, 27924024, 17202159 and 1 more
- BID: chromatin immunoprecipitation assay, inferred by curator [GTRD, HTRI, ORegAnno, PAZAR, TRED]; PMID 26578589, 20019798, 18971253, 27924024, 17202159, 22900683
- BIRC2 (baculoviral IAP repeat containing 2): chromatin immunoprecipitation assay, inferred by curator [GTRD, HTRI, ORegAnno, PAZAR, ReMap, TRED]; PMID 29126285, 26578589, 20019798, 18971253, 27924024, 17202159 and 1 more
- BMP4: chromatin immunoprecipitation assay, inferred by curator [GTRD, HTRI, ORegAnno, PAZAR, TRED, TRRUST]; PMID 15695386, 26578589, 20019798, 18971253, 27924024, 17202159 and 2 more
- BRCA2: chromatin immunoprecipitation assay, inferred by curator [GTRD, HTRI, ReMap, TRED]; PMID 29126285, 20019798, 27924024, 17202159, 22900683
- CA9: inferred by curator [TRRUST]; PMID 29087512, 18381358
- CASP1: chromatin immunoprecipitation assay, inferred by curator [GTRD, TRRUST]; PMID 29087512, 16103071, 27924024
- CASP4: chromatin immunoprecipitation assay, inferred by curator [GTRD, ReMap, TRED]; PMID 29126285, 27924024, 17202159
- CASP8: chromatin immunoprecipitation assay, inferred by curator [GTRD, HTRI, ORegAnno, PAZAR, ReMap, TRED]; PMID 29126285, 26578589, 20019798, 18971253, 27924024, 17202159 and 1 more
- CCL3 (C-C motif chemokine ligand 3): chromatin immunoprecipitation assay, inferred by curator [GTRD, ReMap, TRED]; PMID 29126285, 27924024, 17202159
- CCL7: chromatin immunoprecipitation assay, inferred by curator [GTRD, ReMap, TRED]; PMID 29126285, 27924024, 17202159
- CCN2: chromatin immunoprecipitation assay, inferred by curator [GTRD, ReMap, TRRUST]; PMID 27924024, 29087512, 29126285, 16829517
- CCND1: chromatin immunoprecipitation assay, inferred by curator [GTRD, HTRI, KEGG_via_DoRothEA, ORegAnno, PAZAR, ReMap, TFactS_via_DoRothea]; PMID 29126285, 27899662, 26578589, 22761861, 20019798, 18971253 and 3 more
- CD209: inferred by curator [TRED]; PMID 17202159
- CD3D (CD3 delta subunit of T-cell receptor complex): chromatin immunoprecipitation assay, inferred by curator [GTRD, HTRI, ORegAnno, PAZAR, TFactS_via_DoRothea]; PMID 12324448, 26578589, 22761861, 20019798, 18971253, 27924024 and 1 more
- CD4: chromatin immunoprecipitation assay, inferred by curator [GTRD, HTRI, ORegAnno, PAZAR, TRED]; PMID 26578589, 20019798, 18971253, 27924024, 17202159, 22900683
- CD5: chromatin immunoprecipitation assay, inferred by curator [GTRD, HTRI, ORegAnno, PAZAR, TRED]; PMID 26578589, 20019798, 18971253, 27924024, 17202159, 22900683
- CD53: chromatin immunoprecipitation assay, inferred by curator [GTRD, HTRI, ORegAnno, PAZAR, ReMap, TRED]; PMID 29126285, 26578589, 20019798, 18971253, 27924024, 17202159 and 1 more
- CD6: chromatin immunoprecipitation assay, inferred by curator [GTRD, HTRI, ORegAnno, PAZAR, TRRUST]; PMID 26578589, 19446338, 20019798, 18971253, 27924024, 29087512 and 1 more
- CD79B: chromatin immunoprecipitation assay, inferred by curator [GTRD, TRED]; PMID 27924024, 17202159
- CD8A: chromatin immunoprecipitation assay, inferred by curator [GTRD, HTRI, ReMap, TRED, TRRUST]; PMID 29126285, 20019798, 27924024, 8413295, 17202159, 29087512 and 1 more
- CDC37: chromatin immunoprecipitation assay, inferred by curator [GTRD, HTRI, ORegAnno, PAZAR, ReMap, TRED]; PMID 29126285, 26578589, 20019798, 18971253, 27924024, 17202159 and 1 more
- CDH13: chromatin immunoprecipitation assay, inferred by curator [GTRD, HTRI, ORegAnno, PAZAR, ReMap, TRED]; PMID 29126285, 26578589, 20019798, 18971253, 27924024, 17202159 and 1 more
- CDK11A: chromatin immunoprecipitation assay, inferred by curator [GTRD, HTRI, ORegAnno, PAZAR, ReMap, TFactS_via_DoRothea, TRED]; PMID 29126285, 26578589, 22761861, 20019798, 18971253, 27924024 and 3 more
- CDK11B: chromatin immunoprecipitation assay, inferred by curator [GTRD, ReMap, TFactS_via_DoRothea]; PMID 22761861, 27924024, 29126285, 15656972
- CDKN1A: chromatin immunoprecipitation assay, inferred by curator [GTRD, ReMap, TRED, TRRUST]; PMID 29126285, 18955504, 27924024, 17202159, 29087512
- CDKN1B: chromatin immunoprecipitation assay, inferred by curator [GTRD, HTRI, ORegAnno, PAZAR, ReMap, TRED]; PMID 29126285, 26578589, 20019798, 18971253, 27924024, 17202159 and 1 more
- CDKN2A: chromatin immunoprecipitation assay, inferred by curator [GTRD, ReMap, TRRUST]; PMID 27924024, 29087512, 29126285, 17370299
- CHUK: chromatin immunoprecipitation assay, electrophoretic mobility shift assay, inferred by curator [GTRD, HTRI, ORegAnno, PAZAR, ReMap, TFactS_via_DoRothea, TRED, TRRUST]; PMID 29126285, 26578589, 15469934, 22761861, 20019798, 18971253 and 4 more
- CIITA: chromatin immunoprecipitation assay, inferred by curator [GTRD, TRED]; PMID 27924024, 17202159
- CIP2A: chromatin immunoprecipitation assay, inferred by curator [GTRD, HTRI, ORegAnno, PAZAR, ReMap, TRRUST]; PMID 29126285, 26578589, 20019798, 18971253, 27924024, 29087512 and 2 more
- COL1A1: chromatin immunoprecipitation assay, inferred by curator [GTRD, HTRI, ORegAnno, PAZAR, TRRUST]; PMID 26578589, 16564026, 20019798, 18971253, 27924024, 29087512 and 1 more
- COPS2: chromatin immunoprecipitation assay, inferred by curator [GTRD, HTRI, ORegAnno, PAZAR, ReMap, TRED]; PMID 29126285, 26578589, 20019798, 18971253, 27924024, 17202159 and 1 more
- COX4I1: chromatin immunoprecipitation assay, inferred by curator [GTRD, HTRI, ORegAnno, PAZAR, TRED]; PMID 26578589, 20019798, 18971253, 27924024, 17202159, 22900683
- CR1: inferred by curator [TRRUST]; PMID 10533284, 29087512
- CSF2: chromatin immunoprecipitation assay, inferred by curator [GTRD, HTRI, ReMap, TRED, TRRD_via_DoRothEA, TRRUST]; PMID 29126285, 11752324, 20019798, 27924024, 12475968, 17202159 and 2 more
- CSF3R: chromatin immunoprecipitation assay, inferred by curator [GTRD, TRED, TRRUST]; PMID 17202159, 29087512, 27924024, 7964503
- CSN2 (casein beta): inferred by curator [TRED]; PMID 17202159
- CSNK2A1: chromatin immunoprecipitation assay, inferred by curator [GTRD, HTRI, ORegAnno, PAZAR, ReMap, TRED, TRRD_via_DoRothEA, TRRUST]; PMID 19027835, 29126285, 11752324, 26578589, 20019798, 18971253 and 4 more
- CSNK2A2: chromatin immunoprecipitation assay, inferred by curator [GTRD, HTRI, ORegAnno, PAZAR, ReMap, TRED]; PMID 29126285, 26578589, 20019798, 18971253, 27924024, 17202159 and 1 more
- CSNK2B: chromatin immunoprecipitation assay, inferred by curator [GTRD, HTRI, ORegAnno, PAZAR, ReMap, TRED, TRRUST]; PMID 11389726, 29126285, 26578589, 20019798, 18971253, 27924024 and 3 more
- CTSB: chromatin immunoprecipitation assay, inferred by curator [GTRD, HTRI, ORegAnno, PAZAR, TRED, TRRUST]; PMID 26578589, 10701774, 20019798, 18971253, 27924024, 17202159 and 2 more
- CXCR4: chromatin immunoprecipitation assay, inferred by curator [GTRD, HTRI, ORegAnno, PAZAR, ReMap, TRRUST]; PMID 29126285, 26578589, 20019798, 18971253, 27924024, 29087512 and 2 more
- CYP27B1: chromatin immunoprecipitation assay, inferred by curator [GTRD, TRED]; PMID 27924024, 17202159
- DAD1: chromatin immunoprecipitation assay, inferred by curator [GTRD, HTRI, ORegAnno, PAZAR, ReMap, TRED]; PMID 29126285, 26578589, 20019798, 18971253, 27924024, 17202159 and 1 more
- DNTT: chromatin immunoprecipitation assay, inferred by curator [HTRI, ORegAnno, PAZAR, TRED]; PMID 26578589, 20019798, 18971253, 17202159, 22900683
- DUSP6: chromatin immunoprecipitation assay, inferred by curator [GTRD, HTRI, ORegAnno, PAZAR, ReMap, TRRUST]; PMID 29126285, 26578589, 20097731, 20019798, 18971253, 27924024 and 2 more
- EBI3: chromatin immunoprecipitation assay, inferred by curator [GTRD, ReMap, TRED]; PMID 29126285, 27924024, 17202159
- ECE1: chromatin immunoprecipitation assay, inferred by curator [GTRD, HTRI, ORegAnno, PAZAR, ReMap, TRED, TRRUST]; PMID 29126285, 9595399, 26578589, 20019798, 18971253, 27924024 and 4 more
- EGR1: chromatin immunoprecipitation assay, electrophoretic mobility shift assay, inferred by curator [GTRD, HTRI, ORegAnno, PAZAR, ReMap, TRED, TRRUST]; PMID 29126285, 26578589, 9207063, 18971253, 20019798, 27924024 and 4 more
- EIF4G1: chromatin immunoprecipitation assay, inferred by curator [GTRD, HTRI, ReMap, TRED]; PMID 29126285, 20019798, 27924024, 17202159, 22900683
- EMSY: chromatin immunoprecipitation assay, inferred by curator [GTRD, HTRI, ORegAnno, PAZAR, ReMap, TRRUST]; PMID 29126285, 26578589, 20019798, 18971253, 24582497, 27924024 and 2 more
- ENG: chromatin immunoprecipitation assay, inferred by curator [GTRD, ReMap, TRED]; PMID 29126285, 27924024, 17202159
- ERBB2: chromatin immunoprecipitation assay, inferred by curator [GTRD, ReMap, TRED]; PMID 29126285, 27924024, 17202159
- ERG: chromatin immunoprecipitation assay, inferred by curator [GTRD, ReMap, TRRUST]; PMID 29087512, 29126285, 27924024, 7731694
- ETS1: chromatin immunoprecipitation assay, inferred by curator [GTRD, HTRI, ORegAnno, PAZAR, ReMap, TRED]; PMID 29126285, 26578589, 20019798, 18971253, 27924024, 17202159 and 1 more
- ETS2: chromatin immunoprecipitation assay, inferred by curator [GTRD, HTRI, ORegAnno, PAZAR, ReMap, TRED]; PMID 29126285, 26578589, 20019798, 18971253, 27924024, 17202159 and 1 more
- ETV4: chromatin immunoprecipitation assay, inferred by curator [GTRD, HTRI, ORegAnno, PAZAR, TRED]; PMID 26578589, 20019798, 18971253, 27924024, 17202159, 22900683
- F13A1: chromatin immunoprecipitation assay, inferred by curator [GTRD, TRED, TRRUST]; PMID 17202159, 10037697, 29087512, 27924024
- FAS: chromatin immunoprecipitation assay, inferred by curator [GTRD, HTRI, ORegAnno, PAZAR, ReMap, TFactS_via_DoRothea]; PMID 29126285, 11970950, 26578589, 22761861, 20019798, 18971253 and 2 more
- FASLG: chromatin immunoprecipitation assay, electrophoretic mobility shift assay, inferred by curator [HTRI, ORegAnno, PAZAR]; PMID 11970950, 26578589, 20019798, 18971253, 22900683
- FCAR: inferred by curator [TRED]; PMID 17202159
- FGFBP1: inferred by curator [TRED, TRRUST]; PMID 17202159, 29087512, 9668098
- FGL2: inferred by curator [TRED]; PMID 17202159
- FLI1: chromatin immunoprecipitation assay, inferred by curator [GTRD, HTRI, ORegAnno, PAZAR, ReMap, TRRUST]; PMID 19829305, 29126285, 26578589, 20019798, 18971253, 27924024 and 2 more
- FLT1: chromatin immunoprecipitation assay, inferred by curator [GTRD, HTRI, ORegAnno, PAZAR, ReMap, TFactS_via_DoRothea, TRED, TRRUST]; PMID 29126285, 26578589, 22761861, 20019798, 18971253, 10554042 and 5 more
- FOS: chromatin immunoprecipitation assay, inferred by curator [GTRD, HTRI, ORegAnno, PAZAR, ReMap, TRED]; PMID 29126285, 26578589, 20019798, 18971253, 27924024, 17202159 and 1 more
- FOSL1: chromatin immunoprecipitation assay, inferred by curator [FANTOM4_via_DoRothEA, GTRD, ORegAnno, PAZAR, ReMap, TRED]; PMID 29126285, 26578589, 20211142, 18971253, 27924024, 13679379 and 1 more
- FOXD1: chromatin immunoprecipitation assay, inferred by curator [GTRD, HTRI, PAZAR, ReMap, TRED, TRRD_via_DoRothEA, TRRUST]; PMID 29126285, 11752324, 18971253, 20019798, 9867825, 27924024 and 3 more
- GABPA: chromatin immunoprecipitation assay, inferred by curator [GTRD, HTRI, ORegAnno, PAZAR, TRED]; PMID 26578589, 20019798, 18971253, 27924024, 17202159, 22900683
- GATA1: chromatin immunoprecipitation assay, inferred by curator [ReMap, TRED]; PMID 29126285, 17202159
- GP6: chromatin immunoprecipitation assay, inferred by curator [GTRD, HTRI, ORegAnno, PAZAR, ReMap, TRED, TRRUST]; PMID 12377757, 29126285, 26578589, 20019798, 18971253, 27924024 and 3 more
- GP9: chromatin immunoprecipitation assay, inferred by curator [HTRI, ORegAnno, PAZAR, TFactS_via_DoRothea, TRED]; PMID 11504709, 26578589, 22761861, 20019798, 18971253, 17202159 and 1 more
- GRPR: inferred by curator [TRED, TRRUST]; PMID 17202159, 15300220, 29087512
- GZMB: chromatin immunoprecipitation assay, inferred by curator [HTRI, ORegAnno, PAZAR, TRED]; PMID 26578589, 20019798, 18971253, 17202159, 22900683
- HMOX1: chromatin immunoprecipitation assay, inferred by curator [GTRD, TRED, TRRUST]; PMID 17202159, 10022513, 29087512, 27924024
- HPGD: inferred by curator [TRED, TRRUST]; PMID 10650939, 17202159, 29087512
- HPSE: chromatin immunoprecipitation assay, inferred by curator [GTRD, ReMap, TRED]; PMID 29126285, 27924024, 17202159
- ICAM4: chromatin immunoprecipitation assay, inferred by curator [GTRD, HTRI, ReMap, TRED]; PMID 29126285, 20019798, 27924024, 17202159, 22900683
- IER5: chromatin immunoprecipitation assay, inferred by curator [GTRD, HTRI, ORegAnno, PAZAR, ReMap, TRED]; PMID 29126285, 26578589, 20019798, 18971253, 27924024, 17202159 and 1 more
- IFNG: chromatin immunoprecipitation assay, inferred by curator [HTRI, TRED]; PMID 17202159, 20019798, 22900683
- IGFBP1: chromatin immunoprecipitation assay, inferred by curator [GTRD, TRRUST]; PMID 29087512, 21401636, 27924024
- IL10: chromatin immunoprecipitation assay, inferred by curator [HTRI, ORegAnno, PAZAR, TRED]; PMID 26578589, 20019798, 18971253, 17202159, 22900683
- IL12B: chromatin immunoprecipitation assay, inferred by curator [GTRD, HTRI, ORegAnno, PAZAR, ReMap, TRED]; PMID 29126285, 26578589, 20019798, 18971253, 27924024, 17202159 and 1 more
- IL13RA2: inferred by curator [TRED]; PMID 17202159
- IL2: inferred by curator [TRED, TRRUST]; PMID 17202159, 7876544, 29087512
- IL2RB: chromatin immunoprecipitation assay, inferred by curator [GTRD, ReMap, TRED, TRRD_via_DoRothEA, TRRUST]; PMID 29126285, 11752324, 27924024, 8413220, 17202159, 29087512
- IL3: chromatin immunoprecipitation assay, inferred by curator [HTRI, ORegAnno, PAZAR, TRED, TRRD_via_DoRothEA, TRRUST]; PMID 11752324, 26578589, 20019798, 18971253, 8704203, 17202159 and 2 more
- IL5 (interleukin 5): chromatin immunoprecipitation assay, inferred by curator [GTRD, ReMap, TRED, TRRUST]; PMID 29126285, 10212281, 27924024, 17202159, 29087512
- ITGA2B: chromatin immunoprecipitation assay, inferred by curator [GTRD, ReMap, TRED]; PMID 29126285, 27924024, 17202159
- ITGA4: chromatin immunoprecipitation assay, inferred by curator [GTRD, HTRI, ORegAnno, PAZAR, ReMap, TRED]; PMID 29126285, 26578589, 20019798, 18971253, 27924024, 17202159 and 1 more
- ITGA5: chromatin immunoprecipitation assay, inferred by curator [GTRD, HTRI, ORegAnno, PAZAR, ReMap, TRED]; PMID 29126285, 26578589, 20019798, 18971253, 27924024, 17202159 and 1 more
- ITGAX: chromatin immunoprecipitation assay, inferred by curator [GTRD, TRED]; PMID 27924024, 17202159
- ITGB3 (integrin subunit beta 3): chromatin immunoprecipitation assay, inferred by curator [GTRD, ReMap, TRED, TRRUST]; PMID 11556732, 29126285, 27924024, 17202159, 29087512
- JAG2: chromatin immunoprecipitation assay, inferred by curator [GTRD, HTRI, ReMap, TRED]; PMID 29126285, 20019798, 27924024, 17202159, 22900683
- JAK3: chromatin immunoprecipitation assay, inferred by curator [GTRD, HTRI, ORegAnno, PAZAR, ReMap, TRED]; PMID 12794134, 29126285, 26578589, 20019798, 18971253, 27924024 and 2 more
